# Morgagni-Stewart-Morel syndrome

Organism: Homo sapiens
Source: Enrichr library Rare Diseases AutoRIF ARCHS4 Predictions
Set type: genes associated with a disease
Resource: https://amp.pharm.mssm.edu/geneshot/

Genes (200):
RUNDC3A, LHPP, RASSF2, SLC31A2, CFAP61, HLA-E, NTSR2, GCM2, SLCO3A1, VNN2, CNFN, RIPOR2, IDS, FAIM2, CERCAM, KIAA0513, CR1, PLCH2, CSTA, SRCIN1, ADORA1, CEND1, MUC21, IRF9, RTL8C,
LILRA6, PPL, ANGPTL2, MNDA, SPOCK3, PAX1, CTSF, PTGDS, TOM1, PRSS27, CALML3, TMEM144, MOBP, PRR18, SIGLEC14, PRUNE2, EVI2A, KLK13, CLIP3, CALCOCO1, ERMN, KNDC1, HCK, ITPK1, HAPLN2,
ADD3, ITPKB, SLAIN1, NLRP1, NAPA, DNAJB2, TMPRSS11D, WBP2, KCNJ10, LYNX1, CASR, SH3BGRL3, APLP1, LMTK1, SELPLG, TTYH2, TSC22D4, EFHD1, TOLLIP, LGI3, TMPRSS11B, MAPRE3, RAB11B, KIF13B, TMEM154,
MOG, TLR8, SIRT2, MAPK8IP1, HHATL, CEACAM3, KLK12, GUK1, ABCA2, MAL, CRNN, CBX7, SV2B, TGM3, TMEM151A, SYN1, GLT1D1, GPR37, CDK18, PPP1R14A, BIN1, GAS7, OMG, SPRR3, NKX6-2,
SPINK5, RALGDS, LITAF, TNFRSF10C, ITM2B, RAB40B, MUC7, SEPTIN4, PLP1, NAGK, TLE5, GPRC5B, GLIPR2, HSPA2, RHCG, PLXNB3, SIRPB1, SIRPA, MUC22, KAZN, MAP1A, SLC22A17, INKA2, PLEKHB1, AK5,
MBP, MAP6D1, FA2H, NCCRP1, GDI1, NCF2, TP53INP2, EPB41L3, PPM1M, CARNS1, PAQR6, S100A11, SPINK7, CNP, A2ML1, KRT4, APBB1, B3GAT1, CHADL, MVB12B, KRT78, PLEKHH1, NFASC, TMEM235, OPALIN,
DBNDD2, GPNMB, FPR2, YPEL3, C5AR1, RAPGEF5, ATP6V1B2, ZBED10P, KRT13, FGF1, SYT11, SPRR1A, CD4, ABTB1, PEX5L, LYPD2, MXD1, TMPRSS11E, GABARAP, CNTNAP4, SLC17A5, TUBB4A, TECPR2, RPTN, S100B,
KCNJ9, CLDND1, QDPR, IGSF8, FPR1, SPRR2A, SPRR2D, SPRR1B, NDRG2, JAML, P2RY13, RAB7A, TRBC2, CNDP1, SNN, DAAM2, VAMP2, MTURN, NACAD, HLA-G, ARL8A, ECM1, BRI3, DENND6B, TPPP
